Organism: Homo sapiens
Source: CellMarker 2.0
Tissue: Peripheral blood
Condition: normal

Marker genes (5):
- FCRL5 (Fc receptor like 5): experiment (PMID 31552044)
- ITGAX (integrin subunit alpha X): experiment (PMID 31552044)
- MS4A1 (membrane spanning 4-domains A1): reported as CD20; experiment (PMID 34594342)
- CD19 (CD19 molecule): experiment (PMID 31552044, 34594342)
- TBX21 (T-box transcription factor 21): experiment (PMID 31552044)

Cell type: Atypical memory B cell, Peripheral blood
Cell Ontology: CL:0000787
Papers: Flow Cytometric-Based Analysis of Defects in Lymphocyte Differentiation and Function Due to Inborn Errors of Immunity. Frontiers in immunology 2019 (PMID 31552044) | Differential DNA Damage Response of Peripheral Blood Lymphocyte Populations. Frontiers in immunology 2021 (PMID 34594342)
